Organism: Homo sapiens
Source: miEAA, miRTarBase mature

microRNAs (29):
hsa-miR-4786-3p hsa-miR-4255 hsa-miR-590-3p hsa-miR-4452 hsa-miR-944 hsa-miR-4422 hsa-miR-506-3p hsa-miR-4676-5p hsa-miR-26a-5p hsa-miR-664a-3p hsa-miR-3174 hsa-miR-4775 hsa-miR-183-3p hsa-miR-921 hsa-miR-3691-3p hsa-miR-7114-3p hsa-miR-423-3p hsa-miR-1180-5p hsa-miR-20a-3p hsa-miR-548e-5p hsa-miR-4735-5p hsa-miR-3659 hsa-miR-6841-3p hsa-miR-2681-5p hsa-miR-6790-5p
hsa-miR-4658 hsa-miR-124-3p hsa-miR-575 hsa-miR-574-5p

microRNA set: MFSD14A
